Gene set: GOBP_RESPONSE_TO_SELENIUM_ION
Species: Homo sapiens
Database: MSigDB 2026.2.Hs, GO biological process
Description: response to selenium ion
Exact source: GO:0010269

Members (5):
ALAD, GPX1, SELENOP, SOD2, TXNRD2
